Organism: Arabidopsis thaliana
Source: AGRIS AtRegNet

Confirmed direct targets, PMID 25533953 (4):
VND7, MYB83, HCT, PHB

Transcription factor: ZML2 (AT1G51600)
